Organism: Homo sapiens
Source: DGIdb

Targets (10):
- PDE3B (phosphodiesterase 3B): inhibitor; ChEMBL
- PDE4B (phosphodiesterase 4B): inhibitor; ChEMBL
- PDE3A (phosphodiesterase 3A): inhibitor; ChEMBL
- ADORA1 (adenosine A1 receptor): inhibitor; ChEMBL
- PDE4A (phosphodiesterase 4A): inhibitor; ChEMBL, TTD
- ADORA3 (adenosine A3 receptor): inhibitor; ChEMBL
- ADORA2A (adenosine A2a receptor): inhibitor; ChEMBL
- ADORA2B (adenosine A2b receptor): inhibitor; ChEMBL
- PDE4D (phosphodiesterase 4D): inhibitor; ChEMBL
- PDE4C (phosphodiesterase 4C): inhibitor; ChEMBL

Compound: OXTRIPHYLLINE
